Drug targets in DrugBank (Homo sapiens), target genes, then the drug

CDK1, CDK9, CDK2: Dinaciclib
CDK1, CDK4, CDK2: MKC-1
CDK1, CDK4, CDK2: PHA-793887
CDK1, CDK7, CDK4, CDK2: RO-4584820
CDK15, NTRK2, EIF2AK2, MAPK14, STK36, LIMK2, LIMK1, PAK4, RPS6KA3, DDR2, EPHB6, INSR, TESK1, CSN3, PRKAA1, RPS6KA6, TBK1, PIP4K2B, PIP4K2C, EPHB1, EPHA4, EPHA6, MUSK, EPHA8, DAPK2, TYRO3, TGFBR2, ULK3, SIK3, AURKB, ULK2, AURKA, CHEK1, ULK1, SIK1, SIK2, ANKK1, EPHA1, EPHA3, WEE1, NUAK1, CAMK2G, NUAK2, STK38L, PLK4, CDK17, PLK3, PDPK1, SRMS, PLK2, EIF2AK1, DCLK3, DCLK2, EIF2AK4, DCLK1, RIPK1, RIOK2, MTOR, RIOK1, IKBKE, TAOK2, CDK4, PRKCQ, MAP4K1, MAP4K2, RIPK2, MET, TEC, MINK1, INSRR, RIPK4, CIT, CASK, GAK, SGK3, CAMKK1, CAMKK2, PAK1, PAK6, PAK3, MAP3K2, PTK2, MAP4K5, PAK2, MAP4K3, PAK5, FGFR3, MAP4K4, MAP3K3, RIOK3, HIPK3, HIPK2, TAOK3, TXK, STK17A, STK17B, BMX, TAOK1, IKBKB, COQ8B, ABL1, PKN2, COQ8A, PKN1, CAMK1, NEK11, MYLK3, MYLK4, CTSL, STK10, STK16, NEK1, NEK2, PIM3, NEK3, MAP3K6, STK32A, FAAH, MAP3K4, CDKL2, MAP2K3, MATK, PRP4K, DYRK1B, TNNI3K, MARK3, ERN1, MELK, PI4KB, TNIK, CDKL1, STK39, PKMYT1, STK3, STK33, ADORA3, IRAK1, STK35, STK38, MARK4, MARK2, GSK3A, MAP2K5, BLK, MAP2K6, MARK1, ROCK2, NEK9, NEK4, NEK5, MYLK, TNK1, CLK4, CLK2, TGFBR1, FER, MAP3K15, STK24, EPHB2, FES, MAP3K19, ALOX5, STK26, LCK, DAPK1, AAK1, NTRK3, MAP3K10, MAP3K13, BMPR1B, MAP3K11, MAP3K12, EPHA2, LRRK2, MAST1, TSSK1B, CDK1, PIK3C2G, PIK3C2B, TLK2, PRKG2, SRC, TLK1, PDE5A, CAMK1D, CSNK1A1, UGT1A1, IRAK3, OXSR1, LATS1, MYO3A, BMP2K, CILK1, NIM1K, LTK, MAPK7, PHKG1, MKNK1, MKNK2, MAPK4, CLASP1, TIE1, CDC42BPG, MAPK15, ACVR1, SBK3, FLT3, SNRK, TYK2, SBK1, JAK2, JAK3, JAK1, EPHA5, YES1, FGR, MAP3K20, FYN, PDGFRA, CSK, HCK, AXL, FRK, KDR, PIK3CG, DAPK3, PRKCD, MAPKAPK5, CTSS, DYRK1A, PTK6, MERTK, IRAK4, MAPK10, MAPK9, TTK, RET, ACVR1B, PDGFRB, FLT1, FLT4, KIT, BRAF, RAF1, FGFR1, NTRK1, DDR1, FGFR2, SLK, CLK3, ABL2, MAP3K9, CSNK2A1, AURKC, BMPR2, PTK2B, CAMK1G, ITK, ZAP70, MST1R, ROS1, CSF1R, PRKACA, EPHB4, TEK, SLC18A2, MAP3K1, CAMK2B, CAMK2D, CAMK2A, MAPK13, ERBB4, ERBB2, EGFR, BTK, PLK1, PIM1, MAP2K2, LYN, SLC29A1, ALK, EPHA7, PIK3CD, GSK3B, MYLK2, CSNK2A2, CLK1, CHEK2, CDK16, TNK2, PRKD1, PRKCG, PRKCI, RPS6KA1, SYK, PRKACB, PRKCE: Fostamatinib
CDK2: (13R,15S)-13-METHYL-16-OXA-8,9,12,22,24-PENTAAZAHEXACYCLO[15.6.2.16,9.1,12,15.0,2,7.0,21,25]HEPTACOSA-1(24),2,4,6,17(25),18,20-HEPTAENE-23,26-DIONE
CDK2: (2E,3S)-3-hydroxy-5'-[(4-hydroxypiperidin-1-yl)sulfonyl]-3-methyl-1,3-dihydro-2,3'-biindol-2'(1'H)-one
CDK2: (2R)-1-(DIMETHYLAMINO)-3-{4-[(6-{[2-FLUORO-5-(TRIFLUOROMETHYL)PHENYL]AMINO}PYRIMIDIN-4-YL)AMINO]PHENOXY}PROPAN-2-OL
CDK2: (2R)-1-[4-({4-[(2,5-Dichlorophenyl)amino]-2-pyrimidinyl}amino)phenoxy]-3-(dimethylamino)-2-propanol
CDK2: (2R)-1-[4-({6-[(2,6-Difluorophenyl)amino]-4-pyrimidinyl}amino)phenoxy]-3-(dimethylamino)-2-propanol
CDK2: (2R)-1-{4-[(4-Anilino-5-bromo-2-pyrimidinyl)amino]phenoxy}-3-(dimethylamino)-2-propanol
CDK2: (2S)-1-(Dimethylamino)-3-(4-{[4-(2-methylimidazo[1,2-a]pyridin-3-yl)-2-pyrimidinyl]amino}phenoxy)-2-propanol
CDK2: (2S)-1-[4-({4-[(2,5-Dichlorophenyl)amino]-2-pyrimidinyl}amino)phenoxy]-3-(dimethylamino)-2-propanol
CDK2: (2S)-1-[4-({6-[(2,6-Difluorophenyl)amino]-4-pyrimidinyl}amino)phenoxy]-3-(dimethylamino)-2-propanol
CDK2: (2S)-1-{4-[(4-Anilino-5-bromo-2-pyrimidinyl)amino]phenoxy}-3-(dimethylamino)-2-propanol
CDK2: (4E)-N-(4-fluorophenyl)-4-[(phenylcarbonyl)imino]-4H-pyrazole-3-carboxamide
CDK2: (5-Chloropyrazolo[1,5-a]Pyrimidin-7-Yl)-(4-Methanesulfonylphenyl)Amine
CDK2: (5-phenyl-7-(pyridin-3-ylmethylamino)pyrazolo[1,5-a]pyrimidin-3-yl)methanol
CDK2: (5E)-2-Amino-5-(2-pyridinylmethylene)-1,3-thiazol-4(5H)-one
CDK2: (5R)-5-{[(2-Amino-3H-purin-6-yl)oxy]methyl}-2-pyrrolidinone
CDK2: (5Z)-5-(3-BROMOCYCLOHEXA-2,5-DIEN-1-YLIDENE)-N-(PYRIDIN-4-YLMETHYL)-1,5-DIHYDROPYRAZOLO[1,5-A]PYRIMIDIN-7-AMINE
CDK2: 1-(3-(2,4-DIMETHYLTHIAZOL-5-YL)-4-OXO-2,4-DIHYDROINDENO[1,2-C]PYRAZOL-5-YL)-3-(4-METHYLPIPERAZIN-1-YL)UREA
CDK2: 1-(5-OXO-2,3,5,9B-TETRAHYDRO-1H-PYRROLO[2,1-A]ISOINDOL-9-YL)-3-(5-PYRROLIDIN-2-YL-1H-PYRAZOL-3-YL)-UREA
CDK2: 1-Amino-6-Cyclohex-3-Enylmethyloxypurine
CDK2: 1-[(2-Amino-6,9-Dihydro-1h-Purin-6-Yl)Oxy]-3-Methyl-2-Butanol
CDK2: 2-(3,4-DIHYDROXYPHENYL)-8-(1,1-DIOXIDOISOTHIAZOLIDIN-2-YL)-3-HYDROXY-6-METHYL-4H-CHROMEN-4-ONE
CDK2: 2-(4-(AMINOMETHYL)PIPERIDIN-1-YL)-N-(3_CYCLOHEXYL-4-OXO-2,4-DIHYDROINDENO[1,2-C]PYRAZOL-5-YL)ACETAMIDE
CDK2: 2-Amino-6-Chloropyrazine
CDK2: 2-[Trans-(4-Aminocyclohexyl)Amino]-6-(Benzyl-Amino)-9-Cyclopentylpurine
CDK2: 2-{4-[4-({4-[2-methyl-1-(1-methylethyl)-1H-imidazol-5-yl]pyrimidin-2-yl}amino)phenyl]piperazin-1-yl}-2-oxoethanol
CDK2: 3-((3-bromo-5-o-tolylpyrazolo[1,5-a]pyrimidin-7-ylamino)methyl)pyridine 1-oxide
CDK2: 3-Pyridin-4-Yl-2,4-Dihydro-Indeno[1,2-.C.]Pyrazole
CDK2: 3-[4-(2,4-Dimethyl-Thiazol-5-Yl)-Pyrimidin-2-Ylamino]-Phenol
CDK2: 3-bromo-5-phenyl-N-(pyridin-3-ylmethyl)pyrazolo[1,5-a]pyrimidin-7-amine
CDK2: 3-bromo-5-phenyl-N-(pyridin-4-ylmethyl)pyrazolo[1,5-a]pyrimidin-7-amine
CDK2: 3-bromo-5-phenyl-N-(pyrimidin-5-ylmethyl)pyrazolo[1,5-a]pyridin-7-amine
CDK2: 3-bromo-6-phenyl-N-(pyrimidin-5-ylmethyl)imidazo[1,2-a]pyridin-8-amine
CDK2: 3-cyclopropyl-5-phenyl-N-(pyridin-3-ylmethyl)pyrazolo[1,5-a]pyrimidin-7-amine
CDK2: 3-methyl-N-(pyridin-4-ylmethyl)imidazo[1,2-a]pyrazin-8-amine
CDK2: 3-{[(2,2-dioxido-1,3-dihydro-2-benzothien-5-yl)amino]methylene}-5-(1,3-oxazol-5-yl)-1,3-dihydro-2H-indol-2-one
